# negative regulation of double-strand break repair (GO:2000780)

Organism: Homo sapiens
Source: miEAA, GO Annotations mature

microRNAs (1):
hsa-miR-221-3p
